Fc gamma R-mediated phagocytosis
Rattus norvegicus, miEAA, KEGG mature

microRNAs (6):
rno-miR-124-3p, rno-miR-134-5p, rno-miR-290, rno-miR-30c-1-3p, rno-miR-384-5p, rno-miR-542-3p
